Organism: Schizosaccharomyces pombe
Source: Gene Ontology annotations
Aspect: molecular function
Evidence codes: IDA direct assay; NAS non-traceable author statement

Genes annotated directly (2):
- sfc1 (transcription factor TFIIIC subunit Sfc1): enables, IDA PMID:23921640
- sfc7 (TFIIIC subunit Sfc7): enables, IDA PMID:23921640

Complexes and other annotated entities (1):
- DNA-directed RNA polymerase III complex: enables, NAS PMID:16877568

Further genes annotated to more specific terms (4):
brf1, sfc6, tbp1, bdp1

GO term: RNA polymerase III cis-regulatory region sequence-specific DNA binding
Binding to a specific upstream regulatory DNA sequence (transcription factor recognition sequence or binding site) located in cis relative to the transcription start site (i.e., on the same strand of DNA) of a gene transcribed by RNA polymerase III. The transcribed region might be contain a single gene or a cistron containing multiple genes.
Identifier: GO:0000992
Parent terms: is a cis-regulatory region sequence-specific DNA binding; is a RNA polymerase III transcription regulatory region sequence-specific DNA binding
Child terms with annotated genes: RNA polymerase III type 1 promoter sequence-specific DNA binding (1); RNA polymerase III type 3 promoter sequence-specific DNA binding (3)
